# Cancer pathways

Organism: Homo sapiens
Source: Harmonizome dataset WikiPathways Pathways 2024
Set type: pathway
Association: protein-pathway associations from curated pathways
Measurement: association by literature curation

Genes (507):
CTNNA1, ADCY2, GSTT2B, DAPK1, GNG12, MYC, IL2RA, COL4A4, HHIP, PLCB1, KLK3, EPO, IFNA7, ADCY1, IKBKB, GNB4, LAMC1, LAMA4, WNT5A, PTGS2, TXNRD3, HES5, GNAI2, SLC2A1, GNG3,
NOTCH2, PIK3CD, ADCY7, STAT2, CUL1, EGLN3, TP53, FZD4, GNA11, IGF2, NOS2, NOTCH1, CYCS, FGF1, FGFR2, ARNT2, RALB, NQO1, FZD5, IFNA2, IFNA1, TGFB2, MAP2K1, CTNNA3, WNT3A,
MST1, ESR2, BDKRB1, PDGFRB, GNG11, PLD2, MDM2, FOS, SMAD4, TGFA, MET, FZD2, STAT1, VEGFA, KIT, CALML3, SPI1, GADD45B, GSTM5, PDGFRA, PRKCG, IFNA10, NCOA3, VHL, GNAQ,
AXIN2, PTGER2, GSTA1, STAT5A, CALML4, AGT, RARB, BRCA2, PLCG1, IFNA4, TXNRD1, CASP9, RB1, IFNA6, ADCY6, IL4, GSTP1, DDB2, HSP90AB1, CSF3R, JAK3, CREBBP, HES1, CSF2RB, FZD3,
CASP8, NFKB1, COL4A1, CAMK2G, IL6, CDKN2B, WNT2B, IL12RB1, MMP3, FASLG, ITGA2B, HEYL, SHH, KITLG, WNT8A, CTBP2, BIRC7, FZD6, IKBKG, MSH3, CTBP1, NTRK1, IL13RA1, IL6R, E2F2,
KNG1, FH, DVL1, NRAS, FZD10, SUFU, DVL2, IL3RA, CHUK, BIRC3, PGF, GSTM4, RUNX1, CTNNB1, APAF1, ELK1, RASSF5, GNG7, HEY1, MGST3, HRAS, GADD45A, AGTR1, FGFR4, CXCL8,
ADCY5, TRAF6, F2, IGF1R, SKP1, PTGER3, PIM2, MAPK3, ITGA2, MECOM, RASGRP2, PTGER4, HMOX1, TRAF4, IFNA17, FADD, CDKN2A, GLI1, TCF7L2, LAMC3, CCNA2, CAMK2B, PTGER1, IL7R, GNG13,
TRAF5, CEBPA, SMO, LAMA1, POLK, COL4A6, LAMA3, COL4A3, ADCY3, GSTM3, WNT5B, PLD1, CCND1, CUL2, HGF, PPARD, CDK2, ADCY8, HSP90B1, FAS, GNB1, IL23A, PRKCA, LAMB3, BAD,
BID, SKP2, WNT16, IFNGR1, CCNA1, LPAR1, PTCH2, APC, GSTM1, RXRB, GNGT1, GNG2, GSK3B, LAMC2, EGFR, CASP7, IGF1, TRAF3, GNG8, LPAR3, BCL2L11, IFNA13, FRAT2, IL12A, KIF7,
RPS6KB1, LRP6, PIK3R1, PDGFA, RAC2, GNA13, VEGFC, HDAC2, FZD8, GSTO2, RPS6KA5, EPOR, NOTCH3, TGFB3, LRP5, E2F1, JUP, WNT11, TRAF1, IL4R, IL3, ROCK1, RALBP1, RALA, NFE2L2,
IL13, CSF1R, PIM1, PIK3R2, IL6ST, NCOA1, NCOA4, CDKN1A, PAX8, EDNRA, RAD51, RPS6KB2, COL4A5, AKT1, CDKN1B, RBX1, PIK3CB, EDNRB, RASSF1, IL2RG, CALML6, CCNE1, BAX, IL5, NOTCH4,
WNT7B, CDK6, CTNNA2, PRKACG, EP300, WNT6, PLEKHG5, GSTA5, TPR, PTEN, WNT10A, PTCH1, KEAP1, LPAR2, KRAS, IFNA5, STAT6, ARAF, GSTO1, PLCB2, IFNA21, RAC3, TGFBR1, RELA, AKT2,
RXRG, GSTM2, PRKACB, GLI3, CCDC42, ABL1, ZBTB17, LPAR4, CCND3, IFNA8, AKT3, IFNA14, WNT9B, RHOA, ARHGEF1, HDAC1, AXIN1, ELOB, MAPK9, SOS2, IFNGR2, IFNAR1, ARHGEF11, ESR1, E2F3,
HSP90AA1, IL2RB, LAMB2, CXCR4, BCL2L1, RUNX1T1, ETS1, IFNG, IL15RA, TRAF2, XIAP, VEGFD, BDKRB2, HIF1A, ADCY4, IL2, LPAR6, NFKB2, RASGRP4, PTK2, GSTA3, IL12RB2, LAMB4, MAP2K2, WNT2,
EGLN1, TXNRD2, CRK, CCDC6, MITF, RAF1, MMP1, PLCG2, GNG10, DCC, ROCK2, RASGRP1, FOXO1, WNT1, GSTA4, PMAIP1, EML4, CAMK2A, AR, CXCL12, ITGA3, PRKCB, CKS1B, PLCB4, FZD1,
NKX3-1, BIRC5, GRB2, FRAT1, IL12B, GNG4, HEY2, DVL3, GNGT2, FZD9, GADD45G, MGST1, WNT7A, RET, GNAI1, ZBTB16, DLL3, EGF, CALML5, TGFB1, MLH1, DLL1, FLT3, GNG5, GNA12,
F2R, JAK1, IL15, LAMB1, MGST2, CASP3, CAMK2D, SP1, TFG, JAG2, FLT3LG, RARA, GNB3, BCR, ITGA6, ARNT, BBC3, ELOC, DAPK2, MSH6, SMAD3, GSTT2, FZD7, STAT5B, GNB5,
ALK, MAPK10, BAK1, WNT3, EDN1, GNAS, CBL, BCL2, PDGFB, FN1, VEGFB, PIK3R3, WNT4, GNAI3, MAPK1, PML, BIRC2, MTOR, RASGRP3, EPAS1, JAG1, TCF7, STAT4, MAX, DLL4,
WNT9A, FGFR1, RALGDS, JUN, CSF2RA, BMP2, ARHGEF12, LAMA2, RAC1, RXRA, TCF7L1, PRKACA, WNT10B, APPL1, TGFBR2, TERT, LAMA5, BMP4, PLCB3, APC2, LEF1, ITGAV, IL7, PPARG, F2RL3,
FLT4, GSTA2, GLI2, CDH1, CCND2, BRAF, GNB2, CRKL, TPM3, FGFR3, IFNAR2, WNT8B, COL4A2, NFKBIA, MAPK8, ERBB2, ITGB1, CCNE2, SMAD2, JAK2, IL5RA, ADCY9, IFNA16, MMP2, DAPK3,
PIK3CA, EGLN2, STAT3, MSH2, CDK4, LPAR5, SOS1

Link: https://www.wikipathways.org/pathways/WP5434.html
